Organism: Homo sapiens
Source: Enrichr library Orphanet Augmented 2021
Set type: genes associated with a disease
Resource: http://www.orphadata.org/

Genes (101):
PPM1M IL12RB1 GFI1B VRK3 CCNDBP1 HCST SELPLG NCF4 LILRA5 INPP5K GAB3 NINJ2 ICAM2 FPR1 FLT3LG MARCHF2 FCGR3B MYO1F CCDC159 TIPE2 IL10RB SLC4A1 CEACAM4 HK3 ITGAX
SLC11A1 LST1 TMEM91 PRAM1 IL17RA CYB561A3 RILPL2 FFAR2 HPS1 LILRA1 TSPAN32 C11orf21 VSIR C5AR2 LILRB3 PADI4 CCND3 RHOG BORCS8 DPEP2 CYTH4 FCER1G BEST1 SIRPB1 LAT
LILRA6 ATP6V0D1 CPPED1 PLEKHM1 DBNL RAB4B CSF3R MAST3 DOK2 RASGRP4 FERMT3 NCF1 MOB3A GMFG MEFV IL16 IGSF6 FCN1 LILRA2 TBC1D22A TREML1 MTMR14 CASS4 SIRPB2 PTPN18
LYL1 TBXAS1 SIGLEC9 ARPC1B SLC25A45 MKNK1 C5AR1 MOB3C TNFRSF1B CIDECP1 MPPE1 PTGIR CYBC1 CFP ZFAND2B TANGO2 TMEM140 LRRC25 FCAR APOBEC3A TPST2 LAT2 PEAK3 WDR45 NLRP12
ABTB1

Gene set: Recurrent metabolic encephalomyopathic crises-rhabdomyolysis-cardiac arrhythmia-intellectual disability syndrome ORPHA:480864
